Disease: mitochondrial complex IV deficiency nuclear type 13
Species: Xenopus tropicalis
Database: Alliance of Genome Resources disease annotations
Description: A COX deficiency, infantile mitochondrial myopathy that has material basis in homozygous or compound heterozygous mutation in the COA6 gene on chromosome 1q42.
Identifier: DOID:0080360
Synonyms: CEMCOX4; COA6-RELATED CONDITION; fatal infantile cardioencephalomyopathy due to cytochrome c oxidase (COX) deficiency-4; fatal infantile cardioencephalomyopathy due to cytochrome c oxidase deficiency 4; MC4DN13
Parent terms: is a COX deficiency, infantile mitochondrial myopathy; is a autosomal recessive disease
Evidence codes: IEA electronic annotation

Associated genes (1):
- coa6 (cytochrome c oxidase assembly factor 6): implicated via orthology, IEA based on COA6 (Hsa)
